Organism: Homo sapiens
Source: Enrichr library Jensen COMPARTMENTS
Set type: proteins located in a subcellular compartment
Resource: http://compartments.jensenlab.org/

Genes (32):
- PTCRA (pre T cell antigen receptor alpha)
- SEPTIN7 (septin 7)
- SUPV3L1 (Suv3 like RNA helicase)
- CDC14A (cell division cycle 14A)
- USH2A (usherin)
- NIM1K (NIM1 serine/threonine protein kinase)
- WHRN (whirlin)
- ANLN (anillin, actin binding protein)
- CELA3B (chymotrypsin like elastase 3B)
- DLD (dihydrolipoamide dehydrogenase)
- TBCA (tubulin folding cofactor A)
- PTS (6-pyruvoyltetrahydropterin synthase)
- RGCC (regulator of cell cycle)
- SMARCB1 (SWI/SNF related BAF chromatin remodeling complex subunit B1)
- RBL2 (RB transcriptional corepressor like 2)
- TOX (thymocyte selection associated high mobility group box)
- EIF4G2 (eukaryotic translation initiation factor 4 gamma 2)
- PIK3C3 (phosphatidylinositol 3-kinase catalytic subunit type 3)
- CDK1 (cyclin dependent kinase 1)
- CELA1 (chymotrypsin like elastase 1)
- PABPC1 (poly(A) binding protein cytoplasmic 1)
- ITPR1 (inositol 1,4,5-trisphosphate receptor type 1)
- GIN1 (gypsy retrotransposon integrase 1)
- SLC12A7 (solute carrier family 12 member 7)
- PLEK (pleckstrin)
- CDC42 (cell division cycle 42)
- FMN1 (formin 1)
- CETN3 (centrin 3)
- GBA1 (glucosylceramidase beta 1)
- SUGCT (succinyl-CoA:glutarate-CoA transferase)
- NUP85 (nucleoporin 85)
- PTPA (protein phosphatase 2 phosphatase activator)

Set: Cellular bud neck
